PD229395
Homo sapiens, Probes & Drugs

Targets (5):
- GAA (alpha glucosidase): biochemical pActivity 4.4
- KDM4E (lysine demethylase 4E): biochemical pActivity 4.55
- KMT2A (lysine methyltransferase 2A): biochemical pActivity 4.7
- MAPT (microtubule associated protein tau): biochemical pActivity 5.0
- MEN1 (menin 1): biochemical pActivity 4.7
